TFEC (transcription factor EC)
Homo sapiens, DoRothEA, low-confidence levels D and E

Confidence scale: A (highest, curated) to E (lowest, predicted from motifs or co-expression)

Confidence E, positive mode of regulation (938):
ABCC2, ABI3, ACOX1, ACP5, ACRBP, ACTMAP, ADA2, ADAM28, ADAM9, ADAMDEC1, ADAMTS2, ADAMTS5, ADAP2, ADCY7, ADGRE1, ADGRE2, ADPGK, ADPRH, AFF4, AGTRAP, AIF1, AKR1B1, ALDH3B1, ALDH6A1, ALG1,
ALOX15B, ALOX5, ALOX5AP, AMPD3, ANKRD44, ANLN, ANPEP, AOAH, AOX1, AP1S2, APBB1IP, APEX1, APH1B, APLP2, APOBEC3C, APOBR, APOC1, ARFGEF2, ARHGAP11A, ARHGAP11B, ARHGAP18, ARHGAP30, ARHGAP4, ARHGAP45, ARHGAP9,
ARHGDIB, ARL11, ARL4C, ARMCX6, ARPC5, ARRB2, ASAH1, ASGR2, ASPM, ATP6V1A, ATP6V1B2, ATP6V1C1, ATP6V1G1, ATP6V1H, ATP8B2, ATP8B4, B4GALNT3, BAX, BCAT1, BIN2, BLM, BLNK, BLOC1S1, BMP2K, BORA,
BRCA2, BRDT, BTK, BUB1, BUB1B, C11orf21, C16orf54, C19orf38, C19orf47, C1orf162, C1QA, C1QB, C1QC, C1R, C1S, C2, C3, C3AR1, C4BPB, C5AR1, C5AR2, C5orf58, C6orf62, CABP4, CACNA2D4,
CALHM6, CALML4, CAMK1, CAPG, CAPZA1, CARD6, CARD8, CARD9, CASP1, CASP3, CASP8, CASS4, CATSPER1, CBX6, CCAR1, CCDC152, CCDC18, CCDC200, CCDC88A, CCDC88B, CCL18, CCL4, CCNT1, CCNYL1, CCR1,
CCR2, CCR5, CCRL2, CD14, CD163, CD163L1, CD164, CD180, CD1D, CD200R1, CD209, CD28, CD300A, CD300C, CD300E, CD300LB, CD300LF, CD302, CD33, CD37, CD38, CD4, CD52, CD53, CD72,
CD74, CD80, CD84, CD86, CDCP1, CDK20, CDK7, CDKL3, CEACAM21, CEACAM4, CELF2, CELF6, CENPE, CENPF, CEP170, CEP55, CEPT1, CERKL, CFP, CHAF1A, CHIC1, CHIT1, CHST11, CHST13, CIAO2A,
CIITA, CIROZ, CKLF, CLCN5, CLEC10A, CLEC12A, CLEC12B, CLEC4A, CLEC4D, CLEC4E, CLEC4G, CLEC5A, CLEC7A, CLECL1, CLN3, CMKLR1, CMTM6, CMTM7, CNEP1R1, CNOT8, COL6A3, COLGALT1, COMMD4, COPA, COQ4,
CORO1A, CPM, CPVL, CR1, CRB3, CREG1, CSF1R, CSF2RA, CSF2RB, CSF3R, CSGALNACT2, CSTB, CTSA, CTSB, CTSC, CTSD, CTSS, CTSZ, CUL5, CXCL16, CYB5R4, CYBA, CYBB, CYRIB, CYTH3,
CYTH4, CYTL1, DAB2, DAPK1, DAPP1, DCK, DCLK1, DCN, DCTN4, DDX60L, DENND2D, DENND6A, DEPDC1, DHPS, DHRS9, DISC1, DLEU7, DLGAP5, DMXL2, DNAJC13, DNAJC16, DNMT1, DOCK10, DOCK11, DOCK2,
DOCK8, DOK1, DOK2, DOK3, DOLK, DPEP2, DPEP3, DPYD, DRAM1, DRC3, DRC9, DSE, DUSP1, DVL2, EAF2, EBI3, ECT2, EFHB, EIF2AK4, EIF4B, ELMO1, EMB, EMC2, EME1, EMILIN2,
EPB41L3, ERAP1, ERP29, EVI2A, EVI2B, EXOC8, F13A1, FABP9, FAM117A, FAM13A, FAM78A, FAR2, FBN1, FBP1, FCER1G, FCER2, FCGBP, FCGR1A, FCGR1BP, FCGR2A, FCGR2B, FCGR3A, FCGRT, FCN1, FDX2,
FER1L5, FERMT3, FGD2, FGD3, FGL2, FGR, FKBP15, FLCN, FLI1, FLT3, FLVCR2, FMN1, FMNL1, FMNL2, FMR1, FNDC3A, FOLR2, FOXM1, FOXN2, FPR1, FPR2, FPR3, FRMD4A, FSTL1, FTL,
FUCA2, FUT1, FUT4, FYB1, GAA, GAB3, GAL3ST4, GALC, GALNS, GAPT, GAS2L3, GAS7, GASK1B, GBP5, GCNT1, GIMAP1, GIMAP2, GIMAP4, GIMAP6, GIMAP7, GIT2, GLB1, GLIPR1, GLIPR2, GMFG,
GMIP, GNB2, GNPTG, GNS, GPBAR1, GPNMB, GPR132, GPR137B, GPR183, GPR34, GPR65, GPR85, GPRIN3, GPSM3, GRB2, GRK3, GSDMA, GTF2H1, GTSF1, HACD4, HACL2, HAPSTR1, HAVCR2, HCK, HCLS1,
HCST, HDAC5, HENMT1, HEXA, HEXB, HK3, HLA-DMA, HLA-DMB, HLA-DOA, HLA-DPA1, HLA-DPB1, HLA-DRA, HLA-DRB1, HLA-DRB5, HNMT, HNRNPD, HOXC5, HPGDS, HPS3, HPS5, HPSE, HS3ST2, HSPA6, HSPBAP1, HTATIP2,
HTR7, IFI30, IGSF21, IGSF6, IKZF1, IL10, IL10RA, IL12RB1, IL18, IL2RA, IL4I1, IL7R, ILF3, INPP5D, IQGAP2, IQGAP3, IRAK3, IRAK4, IRF5, IRF8, ITGA4, ITGAD, ITGAM, ITGAX, ITGB2,
ITPRIPL2, JAK2, JAML, KAT5, KCNAB2, KCNE1, KCNE3, KCNJ1, KCNJ5, KCNJ5-AS1, KCNK13, KCNQ1, KCNU1, KCTD12, KDM4C, KIAA0513, KIF20A, KLHL6, KMO, KYNU, LACC1, LACTB, LACTB2, LAIR1, LAMA2,
LAMP1, LAP3, LAPTM5, LAT2, LATS2, LCP1, LCP2, LGALS9, LGMN, LHFPL2, LILRA1, LILRA2, LILRA6, LILRB1, LILRB2, LILRB3, LILRB4, LILRB5, LIN52, LIPA, LOXL3, LPAR5, LPCAT2, LPXN, LRRC25,
LRRK1, LST1, LTAP1, LY86, LY96, LYPD1, LYVE1, LYZ, LZTS2, M1AP, M6PR, MACROH2A1, MAFB, MAN1A1, MAN2B1, MANBA, MAPK3, MARCHF1, MARCHF8, MARCO, MARF1, MCOLN1, MDM2, ME2, MED13L,
MED28, MEFV, MELK, MEP1A, MERTK, MFNG, MFSD1, MGAT4A, MICOS13, MILR1, MINAR1, MIS18BP1, MKI67, MKNK1, MMP7, MNDA, MORC2, MPEG1, MPP1, MR1, MRC1, MRO, MROH1, MRPL27, MRPS2,
MS4A14, MS4A4A, MS4A4E, MS4A6A, MS4A6E, MS4A7, MSL3, MSR1, MTFR2, MTM1, MYO1F, MYO5A, MYO7A, MYO9B, NAA50, NABP1, NAGA, NAGK, NCEH1, NCF1, NCF2, NCF4, NCKAP1L, NCSTN, NEFH,
NFAM1, NLRC4, NLRP3, NOD2, NPC2, NPL, NPY1R, NRROS, NSMAF, NTHL1, NTMT1, NUDCD3, NUP188, NUSAP1, NXF3, OGDHL, OGFRL1, OLR1, OPN3, ORMDL1, OSBPL11, OSBPL3, OSBPL8, OSCAR, OSGEP,
OTULINL, P2RX7, P2RY1, P2RY12, P2RY13, PARP12, PARP15, PARP4, PARP8, PARVG, PATL2, PDCD1LG2, PDE1B, PDE3B, PDGFB, PDGFRA, PEAK3, PET117, PHF20L1, PHF3, PHTF1, PI4K2A, PIAS4, PICALM, PIERCE1,
PIK3AP1, PIK3CG, PIK3R5, PIK3R6, PILRA, PIP4K2A, PIP4K2C, PKN1, PLA2G2A, PLA2G4A, PLA2G7, PLB1, PLBD1, PLBD2, PLCB2, PLCL2, PLD3, PLD6, PLEK, PLK4, PLTP, PLXDC2, PLXNC1, PLXND1, PMFBP1,
POLQ, POU2F2, PPCS, PPM1H, PPT1, PRAM1, PREX1, PRKACB, PRKCB, PRSS36, PSAP, PSME3IP1, PSTPIP1, PTAFR, PTBP1, PTCH1, PTGS1, PTK2B, PTPN22, PTPN6, PTPRC, PTPRE, PTPRJ, PTPRO, PWP1,
PYCARD, QTRT1, RAB31, RAB32, RAB42, RAB5A, RAB8B, RACGAP1, RAD9A, RANBP3, RAP2A, RAP2B, RAP2C, RASGRP4, RASSF2, RASSF4, RBM15, RBM47, RBPJ, RC3H2, RCAN3, RCN3, RCSD1, RECK, RECQL,
RELB, RELT, RENBP, RESF1, RETN, RFX5, RGL1, RGS10, RGS18, RHNO1, RIC1, RIMOC1, RIN3, RNASE1, RNASE2, RNASE6, RNASET2, RNF13, RNF144B, RNF146, RNF149, RNF175, RNF213, RNF220, RNFT1,
RP2, RPGRIP1, RRAGB, RSPRY1, RUBCNL, RUNX1, S100A4, SAE1, SAMHD1, SAMSN1, SASH3, SBNO1, SCIMP, SCN9A, SCPEP1, SDCBP, SDF4, SELPLG, SEMA4C, SFMBT2, SGO1, SH2B3, SHCBP1, SHTN1, SIGLEC1,
SIGLEC10, SIGLEC11, SIGLEC14, SIGLEC5, SIGLEC7, SIGLEC8, SIGLEC9, SIRPB1, SIRPB2, SIRT1, SLA, SLAMF6, SLAMF8, SLC11A1, SLC11A2, SLC13A3, SLC15A3, SLC17A9, SLC1A3, SLC24A4, SLC25A24, SLC25A32, SLC31A2, SLC35A5, SLC35F6,
SLC36A1, SLC37A2, SLC38A7, SLC39A12, SLC46A2, SLC46A3, SLC4A8, SLC61A1, SLC6A12, SLC6A6, SLC7A7, SLC9A9, SLCO2B1, SLFN11, SLFN12, SLITRK4, SMAP2, SMCR8, SNRPA, SNX10, SNX14, SNX2, SNX20, SNX30, SNX6,
SOAT1, SOWAHD, SPI1, SPN, SPOCD1, SPP1, SPPL2A, SPRED3, SREK1, SRGN, SSH2, ST14, ST18, ST8SIA4, STAB1, STAC3, STAT2, STK10, STK17B, STK4, STX4, SUB1, SUCNR1, SUPT16H, SUPV3L1,
SUSD1, SYK, SYNE3, TACC3, TADA1, TAF6L, TAGAP, TASL, TBC1D12, TBC1D2, TBC1D31, TBC1D9, TBXAS1, TCHH, TDG, TEC, TERB1, TET3, TEX12, TFCP2L1, TGFBI, TGFBR2, TGOLN2, THAP8, THEMIS2,
TIMD4, TIMM13, TIPE2, TLR1, TLR2, TLR4, TLR6, TLR7, TLR8, TM6SF1, TMC6, TMC8, TMEM106A, TMEM116, TMEM121B, TMEM144, TMEM150B, TMEM163, TMEM170B, TMEM236, TMEM258, TMEM52B, TMIGD3, TMSB4X, TMT1A,
TNFAIP2, TNFAIP3, TNFAIP8, TNFRSF11A, TNFRSF1B, TNFSF8, TNPO2, TOM1, TOM1L2, TOP2A, TPK1, TPP1, TRAF3IP3, TRAM2, TRAPPC2L, TREM1, TREM2, TREML1, TRIM14, TRIM22, TRIM38, TRIM55, TRPM2, TRPV2, TRUB2,
TSC1, TSC2, TSNARE1, TSR3, TTL, TTYH3, TULP3, TXNRD1, TYROBP, TZMP1, UBAP2, UBAP2L, UBASH3B, UBE2B, UBE4B, UBXN11, UCP2, UNC93B1, UQCC6, UQCRC2, USHBP1, USP28, USP32, USP9X, VAV1,
VENTX, VNN1, VNN2, VPS26A, VPS26C, VPS33A, VSIG4, VSIR, WAS, WASHC2A, WASHC2C, WASHC4, WASHC5, WDFY4, WDR11, WDR26, WDR62, WDR81, WIPF1, WWP2, XKR9, XPNPEP2, YKT6, ZBTB34, ZC3H12D,
ZC3H18, ZEB2, ZFYVE26, ZMYND12, ZNF227, ZNF292, ZNF335, ZNF512, ZNF630, ZNF789, ZNF804A, ZNF812P, ZNF84
